Disease: autosomal recessive nonsyndromic deafness 9
Species: Caenorhabditis elegans
Database: Alliance of Genome Resources disease annotations
Description: An autosomal recessive nonsyndromic deafness that is characterized by prelingual onset with usually severe to profound, stable hearing loss and has material basis in mutation in the OTOF gene on chromosome 2p23.
Identifier: DOID:0110535
Synonyms: AUDITORY NEUROPATHY SPECTRUM DISORDER; autosomal recessive deafness 9; AUTOSOMAL RECESSIVE NONSYNDROMIC HEARING LOSS 9; DFNB9; NEUROSENSORY NONSYNDROMIC RECESSIVE DEAFNESS 9; NRSD9
Parent terms: is a autosomal recessive nonsyndromic deafness; is a Auditory Neuropathy
Evidence codes: IEA electronic annotation

Associated genes (1):
- fer-1 (C2 domain-containing protein;Sperm vesicle fusion protein fer-1): implicated via orthology, IEA based on OTOF (Hsa), Otof (Mmu)
